Organism: Danio rerio
Source: Alliance of Genome Resources disease annotations
Evidence codes: IEA electronic annotation

Associated genes (1):
- ncf2 (neutrophil cytosolic factor 2): implicated via orthology, IEA based on NCF2 (Hsa)

Disease: autosomal recessive chronic granulomatous disease 2
A chronic granulomatous disease characterized by autosomal recessive inheritance that has material basis in mutation in the NCF2 gene on chromosome 1q25.
Identifier: DOID:0070191
Synonyms: autosomal recessive CGD, cytochrome B-positive, type II; autosomal recessive chronic granulomatous disease, cytochrome B-positive, type 2; autosomal recessive chronic granulomatous disease cytochrome b-positive type II; CDG2; CGD2; chronic granulomatous disease due to deficiency of NCF-2
Parent terms: is a autosomal recessive disease; is a chronic granulomatous disease
